Phenotype: increased RNA polymerase II carboxy-terminal domain kinase activity
Species: Schizosaccharomyces pombe
Database: PomBase single-locus phenotype annotations
Description: A molecular function phenotype in which the observed rate of RNA polymerase II carboxy-terminal domain kinase activity is increased.
Identifier: FYPO:0003837
Parent terms: is a increased catalytic activity; is a abnormal protein kinase activity

Genes whose perturbation gives this phenotype (1):
- mcs6 (transcription factor TFIIH associated cyclin-dependent protein kinase Mcs6): mcs6+ (wild_type, Overexpression, Enzyme assay data) PMID:9857180
